Organism: Homo sapiens
Source: Enrichr library Tabula Sapiens
Set type: marker genes of a cell type
Resource: https://tabula-sapiens-portal.ds.czbiohub.org/

Genes (100):
- B2M (beta-2-microglobulin)
- BTG1 (BTG anti-proliferation factor 1)
- CCL4 (C-C motif chemokine ligand 4)
- CD69 (CD69 molecule)
- CXCR4 (C-X-C motif chemokine receptor 4)
- DDX5 (DEAD-box helicase 5)
- DUSP2 (dual specificity phosphatase 2)
- EEF1A1 (eukaryotic translation elongation factor 1 alpha 1)
- EIF1 (eukaryotic translation initiation factor 1)
- FAU (FAU ubiquitin like and ribosomal protein S30 fusion)
- FOS (Fos proto-oncogene, AP-1 transcription factor subunit)
- FTH1 (ferritin heavy chain 1)
- FTL (ferritin light chain)
- H3-3B (H3.3 histone B)
- HLA-A (major histocompatibility complex, class I, A)
- HLA-B (major histocompatibility complex, class I, B)
- HLA-C (major histocompatibility complex, class I, C)
- IL7R (interleukin 7 receptor)
- JUND (JunD proto-oncogene, AP-1 transcription factor subunit)
- MT-ATP6 (mitochondrially encoded ATP synthase 6)
- MT-CO1 (mitochondrially encoded cytochrome c oxidase I)
- MT-CO2 (mitochondrially encoded cytochrome c oxidase II)
- MT-CO3 (mitochondrially encoded cytochrome c oxidase III)
- MT-CYB (mitochondrially encoded cytochrome b)
- MT-ND1 (mitochondrially encoded NADH dehydrogenase 1)
- MT-ND2 (mitochondrially encoded NADH dehydrogenase 2)
- MT-ND3 (mitochondrially encoded NADH dehydrogenase 3)
- MT-ND4 (mitochondrially encoded NADH dehydrogenase 4)
- NFKBIA (NFKB inhibitor alpha)
- PFN1 (profilin 1)
- PTMA (prothymosin alpha)
- RACK1 (receptor for activated C kinase 1)
- RPL10A (ribosomal protein L10a)
- RPL11 (ribosomal protein L11)
- RPL12 (ribosomal protein L12)
- RPL13A (ribosomal protein L13a)
- RPL14 (ribosomal protein L14)
- RPL15 (ribosomal protein L15)
- RPL18 (ribosomal protein L18)
- RPL18A (ribosomal protein L18a)
- RPL19 (ribosomal protein L19)
- RPL21 (ribosomal protein L21)
- RPL23A (ribosomal protein L23a)
- RPL26 (ribosomal protein L26)
- RPL27A (ribosomal protein L27a)
- RPL28 (ribosomal protein L28)
- RPL29 (ribosomal protein L29)
- RPL3 (ribosomal protein L3)
- RPL30 (ribosomal protein L30)
- RPL32 (ribosomal protein L32)
- RPL34 (ribosomal protein L34)
- RPL35 (ribosomal protein L35)
- RPL35A (ribosomal protein L35a)
- RPL36 (ribosomal protein L36)
- RPL37 (ribosomal protein L37)
- RPL37A (ribosomal protein L37a)
- RPL39 (ribosomal protein L39)
- RPL41 (ribosomal protein L41)
- RPL5 (ribosomal protein L5)
- RPL6 (ribosomal protein L6)
- RPL7A (ribosomal protein L7a)
- RPL8 (ribosomal protein L8)
- RPL9 (ribosomal protein L9)
- RPLP0 (ribosomal protein lateral stalk subunit P0)
- RPLP1 (ribosomal protein lateral stalk subunit P1)
- RPLP2 (ribosomal protein lateral stalk subunit P2)
- RPS13 (ribosomal protein S13)
- RPS14 (ribosomal protein S14)
- RPS15 (ribosomal protein S15)
- RPS15A (ribosomal protein S15a)
- RPS16 (ribosomal protein S16)
- RPS18 (ribosomal protein S18)
- RPS19 (ribosomal protein S19)
- RPS2 (ribosomal protein S2)
- RPS21 (ribosomal protein S21)
- RPS23 (ribosomal protein S23)
- RPS24 (ribosomal protein S24)
- RPS25 (ribosomal protein S25)
- RPS27 (ribosomal protein S27)
- RPS27A (ribosomal protein S27a)
- RPS28 (ribosomal protein S28)
- RPS29 (ribosomal protein S29)
- RPS3 (ribosomal protein S3)
- RPS3A (ribosomal protein S3A)
- RPS4X (ribosomal protein S4 X-linked)
- RPS5 (ribosomal protein S5)
- RPS6 (ribosomal protein S6)
- RPS7 (ribosomal protein S7)
- RPS8 (ribosomal protein S8)
- RPS9 (ribosomal protein S9)
- RPSA (ribosomal protein SA)
- SRGN (serglycin)
- TMSB10 (thymosin beta 10)
- TMSB4X (thymosin beta 4 X-linked)
- TNFAIP3 (TNF alpha induced protein 3)
- TPT1 (tumor protein, translationally-controlled 1)
- TSC22D3 (TSC22 domain family member 3)
- UBA52 (ubiquitin A-52 residue ribosomal protein fusion product 1)
- ZFP36 (ZFP36 zinc finger CCCH-type)
- ZFP36L2 (ZFP36 like 2 zinc finger CCCH-type)

Set: Spleen-cd8-positive, Alpha-Beta Memory T Cell
